# dolichyl-phosphate-mannose-protein mannosyltransferase activity

Organism: Candida tropicalis MYA-3404
Source: Gene Ontology annotations
Aspect: molecular function
Evidence codes: IEA electronic annotation

Catalysis of the reaction: dolichyl phosphate D-mannose + protein = dolichyl phosphate + O-D-mannosylprotein.

Genes annotated directly (2):
- PMT1 (dolichyl-phosphate-mannose-protein mannosyltransferase): enables, IEA
- PMT5 (putative dolichyl-phosphate-mannose--protein mannosyltransferase): enables, IEA

Identifier: GO:0004169
Synonyms: dolichyl-phosphate-mannose-protein O-mannosyltransferase activity; protein O-mannosyltransferase activity
Parent terms: is a mannosyltransferase activity; is a catalytic activity, acting on a protein
